Potassium transport channels
Rattus norvegicus, Reactome, Enrichment Map gene sets

Identifier: R-RNO-1296067.1
Note: members projected from human orthologs

Genes (3):
- Kcnj10 (potassium inwardly-rectifying channel, subfamily J, member 10)
- Kcnj1 (potassium inwardly-rectifying channel, subfamily J, member 1)
- Kcnj16 (potassium inwardly-rectifying channel, subfamily J, member 16)
